CELA2B
Homo sapiens, Enrichr library BioPlex 2017

Set type: proteins that physically interact with the named protein or belong to its complex
Resource: http://bioplex.hms.harvard.edu/

Genes (11):
- ATXN2 (ataxin 2)
- AURKA (aurora kinase A)
- GRN (granulin precursor)
- MRE11 (MRE11 double strand break repair nuclease)
- MRM2 (mitochondrial rRNA methyltransferase 2)
- NBN (nibrin)
- PHAF1 (phagophore assembly factor 1)
- RAD50 (RAD50 double strand break repair protein)
- RPUSD2 (RNA pseudouridine synthase domain containing 2)
- TP53 (tumor protein p53)
- UBE3A (ubiquitin protein ligase E3A)
